Transcription factor: ZNF536 (zinc finger protein 536)
Species: Homo sapiens
Database: ChEA3 tissue library, cervix
Content: genes co-expressed with the factor in samples of this tissue

Co-expressed genes (300):
ADAMTS7P4, TAC4, DNAAF4, MAL, ADIPOQ, SASH3, C7, AMY1B, AMY1A, ASRGL1, PIK3R6, PPP2R2D, TZMP1, MAGI2, TUBA3E, MBL1P, MPEG1, ZNF154, PDXDC2P, TRGV3, LINC00674, RP11-108M9.5, OOSP1, SMIM26, RRN3P2,
LASP1NB, RP11-507M3.1, TF, ADH1B, WASHC2FP, HOATZ, MEF2C, RPL23AP53, TSGA13, AAMDC, SAA2, RP11-106M3.2, LAT, RP11-497H16.7, TPTE2P2, RHEX, PHF24, DNAJB13, MUC12, RP11-15H20.8, KCNJ13, SUGT1, MISFA, C3orf86P, CDC42EP3,
AKTIP, RP13-644M16.4, ARHGEF15, AC108938.5, VN1R34P, LCE3A, CCDC146, ZFP92, FRRS1L, TPRG1, RP11-74M13.6, UGT2B17, OR10G2, TRBV11-3, RP11-179A10.3, SMIM8, CHMP4A, CHST6, TPST2, CWC15, VN1R40P, ACYP2, AC007237.2, RP11-52B19.10, RP11-368M16.7,
STARD5, C11orf97, TIE1, RP11-467J12.4, RP11-143N13.4, FAM166AP4, IGKV1-35, OR51C1, RP5-1063M23.3, LGALS17A, CLCA4, RNASE4, TRAJ54, HYDIN, SUGT1P3, PRSS3P2, RP11-132M7.2, OR1R1, ARSLP1, ST3GAL1P1, PCED1B, RP11-15B24.5, HSD17B13, AC087499.9, OR7E140P,
RP4-614O4.11, SMIM31, CTTNBP2NL, DUSP19, NDP, SRD5A2, VENTXP7, CHST4, LRRC74BNL, BMS1P3, GDF7, FMO2, LILRP2, OR5AH1P, SYNJ2BP-COX16, DEFA5, RP11-351O2.2, CAPN3, ITGAL, RP11-294C11.3, MICE, SPECC1L-ADORA2A, USP17L1, ABCB1, HLA-L,
CGNL1, AC171558.1, NKX6-2, RP11-111F5.5, OR2AT1P, RP11-294C11.1, CH17-212P11.5, CAMK2A, SPAAR, BMS1P7, RP11-505K9.4, RP11-294C11.9, KCNN3, FXYD6, SPINK7, TRPV2, KIF27, NUDT7, CYP4A27P, GS1-114I9.3, RP1-37E16.12, CC2D2B, SAA1, FAM25G, CLCP1,
OR4N3P, RP11-403I13.4, ANG, GRM5, RP11-322N21.2, CLCA1, CTD-2302A16.2, RP11-1036E20.7, RP11-697N18.3, PTPRVP, FXYD2, RPS21P4, FAM25A, OR8B10P, IGKJ3, OR7E101P, RP4-809F18.1, RP11-218C23.1, RP11-294C11.11, R3HDM2P1, RNF186, GPAA1P1, FUT4, TEX26, YTHDF3,
LINC02572, TFF3, AC055876.1, RP11-434D12.1, ACSM5P1, CCDC179, PAIP2, PRSS2, UBE2Q2P11, RSU1P3, CTD-2285G11.1, REG3A, GLYATL1P1, OR5BT1P, DEFB109D, IGKJ2, OR52V1P, H3-7, XKR5, CYP4F24P, TRGV1, ANTXRLP1, ZNF727, FXYD6-FXYD2, UGT2A3,
CADM3, H3P4, TRBV27, PARP4P3, RP11-182J1.14, IGKJ1, RP11-433C9.3, HCG22, PGAM2, NUS1P2, DEFB109B, DEFB109A, FAM3D, MGAM2, LINC02881, MRPL42P4, BMS1P21, CSPG4P5, FAM238A, PNOC, NTF3, RP11-369J21.13, RP11-1267H10.4, SRP54-AS1, RP11-166N6.3,
MYCN, RP11-301M17.1, MUC22, PFN1P10, SYT14P1, CRNN, RP11-522B15.6, AC096579.13, PPP1R2P2, SAA2-SAA4, PGBD4P3, HMGN2P15, RP11-382B18.5, LDC1P, RP11-15B24.3, UBE2Q2P6, PTP4A1P6, CLSTN2, DPYS, SIGLEC17P, ACSM1, RP11-481L19.3, GPR79P, AC023908.1, ACR,
CEACAM20, CLDN34, GUCY2C, ZNF705A, RP11-65B7.2, PRSS51, AL365273.1, RP11-266K4.1, AC131097.4, IGKJ4, CDR1, TMEM238L, DLGAP2, GRIFIN, OR2A1, SIGLEC6, RP11-119J18.1, MYBPC1, RP11-741G21.1, RP11-613H2.1, SHISA6, RP11-241I20.5, SCGB2A2, CDX1, RP11-113C12.4,
DSG1, RP13-228J13.10, GPAA1P2, RP11-402G3.5, ANKRD62P1, RP11-885B4.2, TDH, AC016582.2, ADH1A, PRAC2, TRIM26BP, ACSM5, RP11-58C22.1, FIGNL2, PPP1R2P1, ACAN, AC004381.8, RFLNA, AC005779.2, RAB44, RP11-100G15.10, RP11-73B2.6, RP11-403I13.9, KRT1, GLUD1P6
